PD138997
Homo sapiens, Probes & Drugs

Targets (37):
- ACVRL1 (activin A receptor like type 1): biochemical pActivity 6.9
- ALK (ALK receptor tyrosine kinase): covalent; biochemical pActivity 6.12
- AURKA (aurora kinase A): covalent
- AXL (AXL receptor tyrosine kinase): covalent
- BTK (Bruton tyrosine kinase): covalent
- CDK2 (cyclin dependent kinase 2): covalent
- EPHA4 (EPH receptor A4): covalent
- EPHB4 (EPH receptor B4): covalent
- ERBB2 (erb-b2 receptor tyrosine kinase 2): covalent
- FGFR3 (fibroblast growth factor receptor 3): covalent
- FLT3 (fms related receptor tyrosine kinase 3): covalent; biochemical pActivity 7.44; cellular pActivity 6.57
- FLT4 (fms related receptor tyrosine kinase 4): biochemical pActivity 9.04; cellular pActivity 7.3
- IGF1R (insulin like growth factor 1 receptor): covalent
- INSR (insulin receptor): covalent
- JAK1 (Janus kinase 1): covalent
- JAK2 (Janus kinase 2): covalent
- JAK3 (Janus kinase 3): covalent
- KDR (kinase insert domain receptor): covalent; biochemical pActivity 7.97; cellular pActivity 7.04
- KIT (KIT proto-oncogene, receptor tyrosine kinase): covalent; biochemical pActivity 6.52
- LCK (LCK proto-oncogene, Src family tyrosine kinase): covalent; biochemical pActivity 5.21
- MAP2K2 (mitogen-activated protein kinase kinase 2): covalent; biochemical pActivity 7.82
- MAP2K6 (mitogen-activated protein kinase kinase 6): biochemical pActivity 6.41
- MAPK1 (mitogen-activated protein kinase 1): covalent; biochemical pActivity 6.02
- MAPK14 (mitogen-activated protein kinase 14): covalent
- MAPKAPK5 (MAPK activated protein kinase 5): biochemical pActivity 6.19
- MET (MET proto-oncogene, receptor tyrosine kinase): covalent
- MKNK1 (MAPK interacting serine/threonine kinase 1): biochemical pActivity 6.49
- MKNK2 (MAPK interacting serine/threonine kinase 2): covalent; biochemical pActivity 7.22
- PDGFRA (platelet derived growth factor receptor alpha): biochemical pActivity 8.62
- PDK1 (pyruvate dehydrogenase kinase 1): covalent
- PKN1 (protein kinase N1): covalent
- PKN2 (protein kinase N2): covalent
- PRKACA (protein kinase cAMP-activated catalytic subunit alpha): covalent
- RET (ret proto-oncogene): covalent
- ROCK2 (Rho associated coiled-coil containing protein kinase 2): covalent
- TYK2 (tyrosine kinase 2): covalent; biochemical pActivity 5.39
- ZAP70 (zeta chain of T cell receptor associated protein kinase 70): covalent
